GO Biological Process Annotations 2025
Organism: Homo sapiens
Source: Harmonizome
curated annotations of genes with biological processes

peripheral nervous system neuron development: ETV1, ISL1, ISL2, POU4F1, RUNX1, RUNX3
  The process whose specific outcome is the progression of a neuron whose cell body is located in the peripheral nervous system, from initial commitment of the cell to a neuronal fate, to the fully functional differentiated neuron. (Gene Ontology, GO_0048935)
platelet maturation: SLFN14
RNA fragment catabolic process: DBR1
short-term memory: CALB1, CHRFAM7A, CUX2, NPAS4, SLC2A4
  The memory process that deals with the storage, retrieval and modification of information received a short time (up to about 30 minutes) ago. This type of memory is typically dependent on direct, transient effects of second messenger activation. (Gene Ontology, GO_0007614)
cell-substrate junction organization: FN1, ITGA6, RAB8B
paraxial mesoderm development: SMAD2
  The process whose specific outcome is the progression of the paraxial mesoderm over time, from its formation to the mature structure. The paraxial mesoderm is the mesoderm located bilaterally adjacent to the notochord and neural tube. (Gene Ontology, GO_0048339)
mRNA alternative polyadenylation: CPSF6, CPSF7, NUDT21
actin rod assembly: HSP90B1, PDXP
  The assembly of actin rods, a cellular structure consisting of parallel, hexagonally arranged actin tubules. (Gene Ontology, GO_0031247)
postnatal olfactory bulb interneuron migration: ROBO1, SLIT2
mitochondrial tRNA 5'-end processing: HSD17B10, PRORP, TRMT10C
platelet activating factor biosynthetic process: CHPT1, LPCAT2, PLA2G4A, PLA2G4C
  The chemical reactions and pathways resulting in the formation of platelet activating factor, 1-O-alkyl-2-acetyl-sn-glycerol 3-phosphocholine, where alkyl = hexadecyl or octadecyl. Platelet activating factor is an inflammatory mediator released from a variety of cells in response to various stimuli. (Gene Ontology, GO_0006663)
positive regulation of miRNA processing: BMP4, DGCR8, RIPK1, TGFB1, TRUB1
polyadenylation-dependent RNA catabolic process: TENT4A, TENT4B
  The chemical reactions and pathways resulting in the breakdown of an RNA molecule, initiated by initiated by the enzymatic addition of a sequence of adenylyl residues (polyadenylation) at the 3'-end of the target RNA. (Gene Ontology, GO_0043633)
maintenance of presynaptic active zone structure: ERC1, ERC2
  The process in which a neuronal cell maintains the organization and the arrangement of proteins at the active zone to ensure the fusion and dock of vesicles and the release of neurotransmitters. (Gene Ontology, GO_0048790)
negative regulation of actin filament depolymerization: GSN, LIMA1, PIK3CA, PLEKHH2, SCIN, VIL1
  Any process that stops, prevents, or reduces the frequency, rate or extent of actin depolymerization. (Gene Ontology, GO_0030835)
DNA repair complex assembly: HID1, RAD51
maternal mRNA clearance: LSM14B
mitochondrial tRNA 3'-end processing: ELAC2, HSD17B10, TRMT10C, TRNT1
  The process in which the 3' end of a pre-tRNA molecule is converted to that of a mature tRNA in the mitochondrion. (Gene Ontology, GO_1990180)
nuclear matrix organization: SUN1, SUN2, SYNE1, TPR
  A process that is carried out at the cellular level which results in the assembly, arrangement of constituent parts, or disassembly of the nuclear matrix, the dense fibrillar network lying on the inner side of the nuclear membrane. (Gene Ontology, GO_0043578)
U2 snRNA 3'-end processing: INTS1
  Any process involved in forming the mature 3' end of a U2 snRNA molecule. (Gene Ontology, GO_0034474)
rRNA acetylation: NAT10
MHC class Ib protein complex assembly: TAPBP
central nervous system maturation: ATP6AP2, CX3CR1
regulation of mesoderm development: CER1, MIXL1, PUS7, RPS6KA6
  Any process that modulates the frequency, rate or extent of mesoderm development. (Gene Ontology, GO_2000380)
olfactory placode formation: PROX1, SIX4
  The formation of a thickening of the neural ectoderm in the head region of the vertebrate embryo which develops into the olfactory region of the nasal cavity. (Gene Ontology, GO_0030910)
regulation of modification of synaptic structure: ABL1, CLN3, EPHA4, RHOA
ciliary transition zone assembly: CCDC66, CEP290
U1 snRNA 3'-end processing: EXOSC7, EXOSC8, EXOSC9
beta-catenin destruction complex assembly: AXIN1
polyuridylation-dependent mRNA catabolic process: DIS3L2, TUT4, TUT7
  The chemical reactions and pathways resulting in the breakdown of a messenger RNA (mRNA) molecule, initiated by the enzymatic addition of a sequence of uridylyl residues (polyuridylation) at the 3' end of the target mRNA. (Gene Ontology, GO_1990074)
